Organism: Homo sapiens
Source: GTRD 20.06
Method: at least one ChIP-seq meta-cluster of the factor in the promoter, -1000 to +100 bp from the transcription start site

Bound genes (704):
ABHD10, AC000120.1, AC003991.1, AC004803.1, AC005256.1, AC005332.4, AC008760.2, AC010632.1, AC011747.2, AC018761.3, AC022146.2, AC025262.1, AC068580.1, AC080013.5, AC096920.1, AC105105.3, AC107976.1, AC116351.2, AC122719.2, AC131235.3, AC135048.2, AC245014.3, ACSM1, ACTMAP, ADARB1,
ADCK1, ADD3, ADGRE5, ADRA1A, ADRM1, AFF4, AFF4-DT, AGFG1, AGTRAP, AHCYL2, AKR1C3, AKR7A2, AL008635.1, AL023803.3, AL035427.1, AL118558.3, AL136131.2, AL137078.1, AL354861.3, AL360012.1, AL360182.2, AL442128.2, AL591926.5, ALDH1A2, ALDH3B2,
ALDH5A1, ALG1, AMDHD2, ANKMY1, ANKRD10, ANKRD11, ANKRD12, ANP32E, AP000347.2, AP5Z1, APOLD1, APOM, ARAP1, ARAP3, ARFGEF2, ARHGAP12, ARHGAP28, ARHGAP6, ARHGDIA, ARHGEF1, ARHGEF15, ARHGEF17, ARL8B, ARRB2, ARSA,
ATG14, ATG3, ATP11A, ATP1A3, ATP6AP1, ATP6AP1-DT, ATP6V0B, ATP6V0C, ATP6V0D1, ATP6V0D1-DT, ATP6V1C1, ATP6V1G1, ATP6V1H, ATP7A, ATP8A2, ATPAF2, AVPR2, AXL, BAG6, BAHCC1, BAX, BAZ2A, BBC3, BBX, BCAN-AS2,
BCL11B, BCL2, BCL7A, BCL7C, BCORL1, BICD1-AS1, BLK, BLOC1S1, BMF, BRSK1, C11orf68, C19orf47, CABIN1, CALB2, CALN1, CALY, CAMK2D, CAPG, CARD10, CASC3, CASP8, CBX8, CCDC171, CCDC187, CCDC66,
CCN1, CD5, CDC42EP4, CDK4, CDKL3, CDKN2C, CENPU, CEP162, CEP85L, CHD4, CHM, CIC, CIMIP5, CLCN3, CLCN6, CLCN7, CLEC2B, CLN3, CMIP, CNGB1, CNOT2, CNPPD1, COLEC11, COLGALT2, COMMD4,
COMMD9, CPEB4, CPED1, CPLX1, CSF1, CSNK2B, CTB-1I21.1, CTCFL, CTNS, CTSA, CTSD, CUTA, CXCL2, DAZAP1, DCPH1, DDA1, DDX51, DEF8, DENND1C, DHX30, DHX35, DIO3OS, DIS3, DIXDC1, DLL3,
DMTN, DNAJC11, DNAJC13, DNAJC14, DNAJC8, DOLK, DPF1, DRAP1, DVL2, E2F6, EEF2, EFNA1, EFNA3, EGR2, EHMT1, ELOVL2-AS1, ENSG00000130703, ENSG00000144455, ENSG00000166984, ENSG00000167807, ENSG00000181355, ENSG00000182912, ENSG00000214759, ENSG00000215067, ENSG00000215440,
ENSG00000223565, ENSG00000224311, ENSG00000225046, ENSG00000225358, ENSG00000225398, ENSG00000227803, ENSG00000229140, ENSG00000229931, ENSG00000231461, ENSG00000232915, ENSG00000233509, ENSG00000235196, ENSG00000237945, ENSG00000248503, ENSG00000250644, ENSG00000251003, ENSG00000252839, ENSG00000254067, ENSG00000254929, ENSG00000255507, ENSG00000255606, ENSG00000256861, ENSG00000257221, ENSG00000257477, ENSG00000258311,
ENSG00000258924, ENSG00000259275, ENSG00000259784, ENSG00000260729, ENSG00000261067, ENSG00000261431, ENSG00000261832, ENSG00000262304, ENSG00000262651, ENSG00000263809, ENSG00000267299, ENSG00000267599, ENSG00000273217, ENSG00000273345, ENSG00000277108, ENSG00000278077, ENSG00000279584, ENSG00000279861, ENSG00000280247, EPG5, ERAP1, ERC1, ERP29, ESPNL, ESYT2,
ETV4, FAF1, FAH, FAHD1, FAM21EP, FAM241B, FAM27B, FBXO31, FCHSD2, FCMR, FDX2, FGD2, FGD3, FLJ33534, FLNA, FMNL1, FN3KRP, FNDC3A, FNIP1, FOXS1, FRAT1, FREM1, FRMD4A, FYN, FZD9,
GAA, GAB1, GABARAP, GAL3ST4, GALC, GALNS, GATB, GBA1, GBA1LP, GBE1, GCDH, GDF15, GET3, GET4, GID4, GIT2, GLA, GLMP, GNA15, GNAQ, GNPDA1, GNPTG, GNS, GOLIM4, GPAM,
GPATCH3, GPR85, GPRASP3, GRAMD1A, GRIK1, GRN, GTF2A1, GTF2A1-AS1, GUK1, GUSB, GUSBP11, GUSBP12, H2AC25, HAGH, HBP1, HCFC1R1, HDAC5, HECTD3, HERC3, HEXA, HEXA-AS1, HMBOX1, HMGB1, HNRNPH2, HNRNPU,
HOXB5, HOXC13, HPS1, HSPBAP1, HSPBP1, IFITM1, IFNAR1, IGF2R, IGHMBP2, IK, IKBKE, IL2RB, ILF3, ILF3-DT, IMPDH2, INHA, INTS9, ISLR, ISLR2, ITGA7, ITGA9-AS1, ITGB2-AS1, JPH2, KAT5, KCNH2,
KCNIP2, KCNN4, KDM4C, KDM6A, KIRREL2, KLHDC9, KLHL12, KLHL32, KLKB1, LACTB2, LAMP1, LAMTOR1, LAMTOR3, LAT2, LBR, LCDR, LCK, LCNL1, LGALS8, LGALS8-AS1, LGR6, LIMS1, LIN28A, LIN54, LINC00652,
LINC01132, LINC01164, LINC01229, LINC01234, LINC01366, LINC01410, LINC01503, LINC01671, LINC02259, LINC02912, LMNA, LMTK2, LMTK3, LOC101927793, LOC101929408, LOC107984948, LOC124900275, LOC124901355, LOC124902769, LOC124904154, LOC124905013, LRRC37A3, LRRC37B, MACC1-AS1, MACC1-OT1,
MAD2L1BP, MAFG, MAFTRR, MAGEC3, MAP1LC3B, MAP2K3, MAP3K12, MAP3K13, MARCHF8, MAX, MBD5, MBOAT7, MCOLN1, MECOM, MED28, MED28-DT, MEIS1, MEIS2, METAP1D, Metazoa_SRP, MFF, MFF-DT, MFNG, MFSD1, MFSD11,
MILIP, MINCR, MIR199B, MIR3154, MIR3189, MIR3646, MIR4276, MIR4314, MIR5087, MITD1, MRPL1, MRPL30, MS4A18, MSH5, MSH5-SAPCD1, MTHFR, MXI1, MYL4, NAA40, NAB2, NACAP10, NAGPA, NAPA, NCOR2, NDUFA2,
NDUFV2-AS1, NEMP1, NEURL2, NFE2L1, NFE2L1-DT, NFIB, NFIX, NFKB1, NFKBIE, NOC4L, NOD2, NPTN, NR2F6, NRSN2, NRSN2-AS1, NSD2, NSMAF, NSMCE2, NTHL1, NUDCD3, NUP188, OBSL1, OCA2, OGT, OPN4,
PAFAH1B3, PAQR9, PAQR9-AS1, PAX6, PCDH1, PCGF1, PDCD2P1, PDE8A, PEPD, PFKFB3, PHF19, PHF21A, PIGQ, PLA2G4C, PLD3, PLK5, PLXDC1, PNRC1, PNRC1-DT, POGLUT1, POLDIP2, POLR1A, PPM1H, PPP1R10P1, PPP1R14A,
PPP6R1, PPT1, PRKAR1B-AS2, PRKCE, PRSS8, PTBP1, PTCH1, PTTG1IP, PXK, QTRT1, RAB18, RAB5B, RAB7B, RAD52, RAD9A, RAMP3, RANBP1, RASGRF2, RBFOX2, RBM19, RCAN1, RCBTB1, RCN1, RETREG2, RFX1,
RGCC, RICTOR, RIMOC1, RMND1, RN7SKP140, RNASEK, RNASEK-C17orf49, RNF220, RNU11, RNU2-17P, RNU5D-1, RNU6-1000P, RNU6-700P, RNU6-821P, RNVU1-14, RNVU1-19, RNVU1-21, RNVU1-26, RNVU1-27, RNVU1-4, RPAP3, RPL21P7, RPL26, RPRD1A, RPUSD4,
RRAGB, RRAGC, RRAGC-DT, RTN2, RUFY2, SAMD13, SARS2, SBNO2, SCN5A, SCN9A, SCRG1, SELENON, SELPLG, SGCA, SH2D3A, SH2D6, SHPK, SIRAL1, SIRT1, SIRT6, SKAP2, SLC16A5, SLC25A12, SLC2A14, SLC31A2,
SLC33A1, SLC35A5, SLC35B2, SLC36A1, SLC36A4, SLC38A5, SLC38A7, SLC40A1, SLC44A1, SLC49A4, SLC66A1, SLC6A6, SLC8A2, SMAD6, SMAP2, SMARCA2, SMCR8, SNHG29, SNRPA, SNX8, SOCS5, SORT1, SOX5, SP7, SP8,
SPATS2L, SPG21, SPNS1, SPOP, SPPL3, SPRED1, SPSB1, SPTBN4, SRFBP1, SRP54, SRSF2, SSC5D, SSR4P1, STARD4, STAT6, STRN, STX4, SYN3, SYT12, TAL1, TAT-AS1, TBX6, TCP10L, TEX10, TFAP4,
TLE2, TLE3, TMCC2, TMCO6, TMEM116, TMEM131, TMEM165, TMEM198B, TMEM248, TMEM74B, TOM1, TOP3A, TPM4, TPP1, TRAPPC2L, TRMT1, TSC2, TSC22D4, TSHZ2, TSKU, TSKU-AS1, TSPOAP1, TSPOAP1-AS1, TSR3, TTI2,
TUBA1A, TUBA1C, U2SURP, UBE2B, UBE2Q1, UBTF, UNC13A, UROD, USF2, USP28, USP31, USP9X, UVRAG, VAC14, VANGL1, VEGFA, VMA12, VOPP1, VPS11, VPS26A, VPS33A, VPS41, VPS50, WASHC2A, WASHC2C,
WASHC2FP, WASHC5, WBP2, WDR25, WDR81, WWP2, XKR9, YJU2, Y_RNA, ZBTB18, ZBTB35, ZCCHC24, ZFYVE26, ZMIZ1-AS1, ZNF146, ZNF19, ZNF260, ZNF292, ZNF345, ZNF391, ZNF440, ZNF507, ZNF546, ZNF565, ZNF580,
ZNF581, ZNF585B, ZNF790, ZZZ3

Factor: ZNF410 (zinc finger protein 410)
